# response to salt

Organism: Rattus norvegicus
Source: Gene Ontology annotations
Aspect: biological process
Evidence codes: IDA direct assay; IEP expression pattern; ISO sequence orthology

Any process that results in a change in state or activity of a cell or an organism (in terms of movement, secretion, enzyme production, gene expression, etc.) as a result of a salt stimulus.

Genes annotated directly (15):
- Comt (catechol-O-methyltransferase): acts upstream of or within, ISO
- Rida (reactive intermediate imine deaminase A): involved in, IEP PMID:15257170
- Slc12a3 (solute carrier family 12 member 3): involved in, ISO
- Ets1 (ETS proto-oncogene 1, transcription factor): involved in, IEP PMID:31932071
- Dab2 (DAB adaptor protein 2): involved in, IEP PMID:17303656
- Ptger4 (prostaglandin E receptor 4): involved in, IEP PMID:10432392
- Slc26a5 (solute carrier family 26 member 5): involved in, IEP PMID:21624428
- Npr2 (natriuretic peptide receptor 2): involved in, ISO
- Ptger3 (prostaglandin E receptor 3): involved in, IEP PMID:10432392
- Tgfb1 (transforming growth factor, beta 1): involved in, IEP PMID:23249995
- Esr2 (estrogen receptor 2): involved in, IEP PMID:12764114
- Rnls (renalase, FAD-dependent amine oxidase): involved in, IDA PMID:23314744
- Hnrnpk (heterogeneous nuclear ribonucleoprotein K): involved in, IEP PMID:18316652
- Nos3 (nitric oxide synthase 3): involved in, IEP PMID:21746791
- Edn1 (endothelin 1): involved in, IEP PMID:7726830

Further genes annotated to more specific terms (24):
- Abcc6 (ATP binding cassette subfamily C member 6)
- Alpl (alkaline phosphatase, biomineralization associated)
- Ankh (ANKH inorganic pyrophosphate transport regulator)
- Atg7 (autophagy related 7)
- Daxx (death-domain associated protein)
- Ednrb (endothelin receptor type B)
- Enpp1 (ectonucleotide pyrophosphatase/phosphodiesterase 1)
- Fgf23 (fibroblast growth factor 23)
- Fgfr1 (Fibroblast growth factor receptor 1)
- Fgfr3 (fibroblast growth factor receptor 3)
- Grp (gastrin releasing peptide)
- Hnrnpa1 (heterogeneous nuclear ribonucleoprotein A1)
- Hnrnpd (heterogeneous nuclear ribonucleoprotein D)
- Hsf1 (heat shock transcription factor 1)
- Ifng (interferon gamma)
- Mapk13 (mitogen activated protein kinase 13)
- Nefh (neurofilament heavy chain)
- Nefl (neurofilament light chain)
- Nfe2l2 (NFE2 like bZIP transcription factor 2)
- Phex (phosphate regulating endopeptidase X-linked)
- Runx2 (RUNX family transcription factor 2)
- Slc34a1 (solute carrier family 34 member 1)
- Xpo1 (exportin 1)
- Zc3h12a (zinc finger CCCH type containing 12A)

Identifier: GO:1902074
Parent terms: is a response to chemical
Child terms with annotated genes: cellular response to salt (9); response to sodium arsenite (10); response to sodium phosphate (13)
